Disease: familial hypercholanemia 3
Species: Rattus norvegicus
Database: Rat Genome Database disease ontology annotations
Description: A steroid inherited metabolic disorder characterized by onset of symptoms, including jaundice and failure to thrive, in early infancy that has material basis in homozygous or compound heterozygous mutation in the BAAT gene on chromosome 9q31.
Identifier: DOID:0061180
Synonyms: BAAT-RELATED CONDITION; BACD1; BILE ACID CONJUGATION DEFECT 1; FHCA3; Hypercholanemia, familial 3
Parent terms: is a autosomal recessive disease; is a Avitaminosis; is a Familial Hypercholanemia
Evidence codes: ISO sequence orthology

Genes annotated directly (1):
- Baat (bile acid CoA:amino acid N-acyltransferase): ISO from OMIM; ISO from ClinVar PMID:17495420
